Gene list: decreased salivation
Species: Mus musculus (genes given as human orthologs)
Database: Harmonizome dataset MPO Gene-Phenotype Associations
Link: http://www.informatics.jax.org/searches/Phat.cgi?id=MP:0000623
Set type: phenotype
Association: gene-phenotype associations from phenotyping studies of knockout mice
Measurement: association by various assays depending on phenotype

Genes (13):
- TRAF3IP2 (TRAF3 interacting protein 2)
- SLC12A2 (solute carrier family 12 member 2)
- OPRK1 (opioid receptor kappa 1)
- AQP5 (aquaporin 5)
- E2F1 (E2F transcription factor 1)
- ID3 (inhibitor of DNA binding 3)
- SLC9A1 (solute carrier family 9 member A1)
- CHRM3 (cholinergic receptor muscarinic 3)
- CHRM5 (cholinergic receptor muscarinic 5)
- BBS4 (Bardet-Biedl syndrome 4)
- NKX3-1 (NK3 homeobox 1)
- BBS2 (Bardet-Biedl syndrome 2)
- TRPC1 (transient receptor potential cation channel subfamily C member 1)
